Disease: myoclonic dystonia 34
Species: Drosophila melanogaster
Database: Alliance of Genome Resources disease annotations
Description: A dystonia characterized by childhood-onset dystonia primarily involving the hands and neck, with a fast tremor with superimposed myoclonus that has material basis in heterozygous mutation in the KCNN2 gene on chromosome 5q22.
Identifier: DOID:0060957
Synonyms: DYT34
Parent terms: is a autosomal dominant disease; is a myoclonic dystonia
Evidence codes: IEA electronic annotation

Associated genes (1):
- SK (small conductance calcium-activated potassium channel): implicated via orthology, IEA based on KCNN2 (Hsa)
